microRNA set: GO0047238 glucuronosyl n acetylgalactosaminyl proteoglycan 4 beta n acetylgalactosaminyltransferase activity
Species: Homo sapiens
Database: miEAA, miRWalk GO mature

microRNAs (12):
- hsa-miR-1-3p
- hsa-miR-124-3p
- hsa-miR-126-5p
- hsa-miR-15b-5p
- hsa-miR-16-5p
- hsa-miR-192-5p
- hsa-miR-215-5p
- hsa-miR-26b-5p
- hsa-miR-335-5p
- hsa-miR-375-3p
- hsa-miR-484
- hsa-miR-9-5p
